GO term: positive regulation of stress fiber assembly
Species: Canis lupus familiaris
Database: Gene Ontology annotations
Description: Any process that activates or increases the frequency, rate or extent of the assembly of a stress fiber, a bundle of microfilaments and other proteins found in fibroblasts.
Identifier: GO:0051496
Synonyms: up-regulation of stress fiber formation
Parent terms: is a positive regulation of actin filament bundle assembly; is a regulation of stress fiber assembly
Regulates: positively regulates stress fiber assembly
Aspect: biological process
Evidence codes: IBA biological aspect of ancestor; IEA electronic annotation; ISS sequence or structural similarity

Genes annotated directly (1):
- MYOC (myocilin): involved in, ISS; IEA

Genes annotated directly: involved in, IEA (16):
- GPR65 (G protein-coupled receptor 65)
- RAPGEF3 (Rap guanine nucleotide exchange factor 3)
- LPAR1 (lysophosphatidic acid receptor 1)
- EPHA1 (EPH receptor A1)
- FERMT2 (FERM domain containing kindlin 2)
- RGCC (regulator of cell cycle)
- NF2 (NF2, moesin-ezrin-radixin like (MERLIN) tumor suppressor)
- ABL1 (ABL proto-oncogene 1, non-receptor tyrosine kinase)
- SH3PXD2B (SH3 and PX domains 2B)
- ARHGEF10L (Rho guanine nucleotide exchange factor 10 like)
- APOA1 (apolipoprotein A1)
- CCDC88A (coiled-coil domain containing 88A)
- CARMIL1 (capping protein regulator and myosin 1 linker 1)
- TGFB3 (transforming growth factor beta 3)
- SERPINF2 (serpin family F member 2)
- RHOC (ras homolog family member C)

Genes annotated directly: involved in, IBA (8):
- A0A8I3N0P9
- A0A8I3NXL7
- A0A8I3P6S3
- FHOD3 (formin homology 2 domain containing 3)
- LOC106558389 (profilin-1-like)
- PFN1 (profilin 1)
- PFN2 (profilin 2)
- PFN3 (profilin 3)

Genes annotated directly: involved in, IBA; IEA (6):
LIMK1, TESK1, PPM1E, ARHGEF10, LIMCH1, FHOD1
